# IM-9

Organism: Homo sapiens
Source: Harmonizome dataset COSMIC Cell Line Gene Mutation Profiles
Set type: cell line
Association: gene-cell line associations by mutation of gene in cell line
Measurement: gene mutation by data aggregation

Human B lymphoblastoid cell line (from patient with multiple myeloma); established from the bone marrow of a woman with multiple myeloma in 1967. Although derived from the blood of a patient with multiple myeloma, this line has been shown to be an EBV-transformed B lymphoblastoid cell line. (BRENDA Tissue and Enzyme Source Ontology, BTO_0002897)

Genes (296):
FKTN, RAB3GAP2, FBXO42, EYS, PCDH9, ADAMTS16, SYN3, MIPOL1, LAMB2, OR4E2, MAPK10, PRDM11, B9D1, FRG2C, SNF8, OR5J2, BAG3, EFHC2, USP1, HUWE1, PRKDC, NODAL, SEC16B, CCDC60, FEM1A,
CDAN1, SCN4A, NECAB2, ADGRB3, KDM4A, YWHAB, PI4K2B, EIF4A2, APOB, CHRM3, LMOD1, ZNF830, CHAT, TRIM28, GGA1, GFAP, GRIA4, RTN3, CDHR2, ARMC7, ADAM11, ABCC11, TRAK1, DGCR2, ATF4,
SCN5A, SDK1, CCDC90B, TTN, ZNF862, IFT52, GAB3, PAPLN, GON4L, UNC80, ALPK2, SNTG2, IGSF22, RYR2, PDIA2, ZNF875, TAS2R31, MRPL53, SCN2A, APOBEC1, FFAR3, SLC26A9, AMDHD2, ZNF254, NRAS,
CACHD1, OR10K2, ADAMTSL4, JAG1, FBXW5, CDCP1, PLA2G12A, WWC2, LGI4, CLPB, MYT1, ZNF644, ARL6IP5, PCDH10, NR0B2, F8, AGK, NRIP2, FRRS1, PRRC2C, STK32C, ZNF780B, DMBX1, YRDC, OR6C76,
PKD1, RSPH3, RFLNB, DCAF13, RAPSN, NECTIN1, ARHGAP44, DDX1, AKR7L, SPTA1, PCDHB7, SLC9B1, NBPF10, PDK4, LMCD1, SLC4A10, F5, SLC6A3, FLNC, CPNE3, OLFML3, JOSD1, DOCK6, STAG2, SPART,
FAAH2, NRP1, MAP7, SLC38A12, GNAZ, TBC1D4, CCDC33, ABCG2, KRTAP5-10, AGAP2, HAS2, TUBGCP3, PCDHG@, ROBO3, FAT1, CNTNAP5, NIPAL2, SEMG2, OFD1, SPDL1, LPA, RNF213, RBM41, KIN, TARBP1,
LRRK1, ZNF181, P2RY1, DDX43, MST1, HDAC4, TDRD5, UTP25, RAB11FIP2, SMOC2, WDR87, ATXN3L, H2AC6, MKKS, FSTL5, DSP, RNASEH2A, UBA1, SEC31A, ZFHX4, TMEM209, SLC39A11, ADAMTS8, RBM4, SEL1L,
ALDH3A1, VPS50, PHLPP1, TCIRG1, RHOT2, TMPRSS11E, UGT2B7, BBOX1, WDHD1, NPIPB15, CLMN, TPRN, ZEB2, PDZD2, RSPH4A, SLFN12L, PCDHB8, PPP3CA, DNAH8, CPS1, TUBA3C, DNAAF1, CD2, BRCA2, PCDHB5,
CD33, FTSJ3, CTU1, NFKBIZ, PCDHA13, RPS4XP21, KRTAP5-7, TRMT1, ADAMTS3, MYH15, KAT6B, TMEM63B, GOLGA4, ACOXL, SLC6A14, CCDC88C, TEX264, LUC7L, LETM1, KRTAP5-5, GADL1, TPX2, MYO9A, COL6A6, DLGAP4,
LRRN3, LAMC3, CLIP1, DNMT3B, STX5, BLTP1, NUAK1, GLI3, LANCL1, ALCAM, ABCC12, FNDC1, PDPR, XAGE3, PI15, HLA-C, AHNAK, SLC17A8, SLC12A6, CEP131, RPAP3, DCHS1, C1R, DCDC1, SSX2IP,
RPF2, CUL5, FCHO1, NINL, NT5C, STAT5A, FAM193A, ZNF276, FOXD4L1, TRPM3, MSR1, COL4A6, TBC1D9B, C1QTNF9B, ATPSCKMT, SPATA18, KIF20A, DUSP11, TXK, RRP15, NCAPD3, ENPP7, SERPINB7, QSOX1, FAT3,
ABCA8, NGLY1, TAOK3, ACTN4, TSHZ3, DNAI7, KCTD5, SLC75A1, PCDHGA2, ACTR2, CABIN1, ATAD2B, MRPS7, ITGA8, MUC16, TRMT2A, CAPN3, CIMIP2B, H1-1, ZNF711, PPP4R1
